OTX2 (orthodenticle homeobox 2)
Homo sapiens, ChEA3, GTEx co-expression library

Content: the 300 genes whose expression follows the factor's most closely across GTEx samples

Co-expressed genes (300):
BARHL2, ZIC3, CNPY1, TLX3, CCDC175, EN2, ZIC5, KCNK9, ZIC2, ZIC4, PPFIA4, SLC35F4, TRIM67, ALS2, UNCX, TMEM145, CACNA1A, CBLN1, VSX1, NEUROD1, MYT1, CRTAM, TMEM266, SHF, STRC,
GRM4, MIR124-1HG, KCNC1, MMP24, MTCL1, AKAIN1, PRR35, SRRM4, PAX6, XKR7, SRRM3, TIAM1, GABRA6, TMEM178A, CBLN3, CHN2, ETV1, TFAP2E, GABRD, ZIC1, CAMKK2, TMC2, MTCL2, MEGF11, GRIN2C,
LINC00304, PKD1, ZP2, MDGA1, CAMK4, FSTL5, CKMT1B, LINC02054, ADAM22, GRIK2, GRM1, MICAL2, ZFYVE28, FGF17, ADAM11, NREP, BARHL1, ENO2, ZNF521, KCTD2, SLC8A2, BRICD5, NRXN2, SLC6A7, WSCD2,
GPR137C, RGS11, TMEM132E, PRRT2, DAB2IP, MCF2L, MAB21L1, SYT2, ZBTB18, SHISA8, SCN2A, FAT2, CARMIL3, IGLON5, CLVS2, STXBP5L, NPTX1, FGF3, CA10, RBFOX3, CCNP, TRIM3, NEUROD2, TLE2, PCDHA8,
GLCE, RNF112, PPIP5K1, FAM131C, OR1F1, CHD7, PCDHGC4, KCNAB3, UBAP1L, PKIB, TRIM9, C20orf204, KCND2, DISP2, PLK5, KLHL3, RIT2, PCLO, CDH22, GACAT2, GALNT9, TNFRSF25, SYT4, CALN1, SKOR1,
ZNF382, LINC02010, CERS5, ZNF702P, AMER3, RELN, NRXN3, DIRAS2, ACAP3, LCN8, PRKCZ-AS1, ANK3, CLK4, ELAVL3, PHEX-AS1, HECTD4, RAB37, ABCG4, TUBB4A, TRPM3, SH3GL2, SPTBN4, MAPK8IP3, LINC01772, SRGAP3,
KIAA0087, VAX2, TMEM151B, RASGEF1C, POLB, PAXIP1, CACNG2, MORN1, STXBP1, VWC2, MADD, ABLIM1, CROCCP3, MAST1, UNC80, OIP5-AS1, GRIA4, GPR83, NHLH2, CDH18, PTPRR, ZNF30, VPS53, PISD, STARD4-AS1,
ANKS6, KCNA1, CCDC177, PAK5, SLC22A31, CELSR3, MAP3K12, ADAM20P1, RPAP2, HPCAL1, SYNGR1, IGSF21, NPFFR1, KCNK1, PLEKHD1, DGCR5, ARHGEF33, LRRC74BNL, COL13A1, POLR3F, TRIM11, TRMT9B, PCDHA5, CDH15, CADPS2,
PCBP4, SLC12A5, RIMS1, RAB26, KIAA0513, TRIM46, ARVCF, YPEL4, SCRT2, LINC02110, CPLX4, KRTAP5-AS1, L1CAM, PTH2, SFI1, CNTN6, FGF9, CADM3, GRIPAP1, PVALEF, KCNJ3, SALL2, RHBDL1, STX1B, IGDCC3,
STRCP1, ATP6V1G2, PPM1H, SYNE1, LZTS3, RASGRF1, IQSEC3, PRCD, SSPOP, GRID2, GPR158, SPHKAP, GALNT13, KLC2, SBK1, PSD3, GRAMD1B, CDR2L, SAMD14, RUFY2, ADAMTS18, PDZD7, PURG, EPB41, LINC02693,
PCDHA11, LUC7L3, ZNF157, SYT9, KCTD8, ASIC3, GNG13, RAB3IP, PPP2R5B, PCBP3, MATCAP1, NISCH, SLC1A6, TENM1, LINC02552, SPOCK2, ZNF549, KCNT1, PCDHA2, SNAP25, LGALS16, TMEM120B, C2CD5, TDRKH-AS1, RTN4R,
CPNE9, PVALB, SPTAN1, GPR162, HTR5A, TSPAN9, CRTC1, GOLGA7B, NMNAT2, KDM4C, DHDDS, KCTD6, FAM241B, SS18L1, LDLRAP1, UBASH3B, FBXO44, CACNA1B, PCDHA9, GPR148, CACNB4, ZNF493, OPCML, ATP2B2, NDUFA6-DT
